Organism: Homo sapiens
Source: Probes & Drugs

Targets (17):
- TSHR (thyroid stimulating hormone receptor): biochemical pActivity 4.5
- CYP2D6 (cytochrome P450 family 2 subfamily D member 6 (gene/pseudogene)): biochemical pActivity 6.7
- BRCA1 (BRCA1 DNA repair associated): biochemical pActivity 4.5
- CASP7 (caspase 7): biochemical pActivity 5.2
- NFKB1 (nuclear factor kappa B subunit 1): biochemical pActivity 4.95
- CHRM1 (cholinergic receptor muscarinic 1): biochemical pActivity 4.55
- RGS12 (regulator of G protein signaling 12): biochemical pActivity 4.6
- GNAI1 (G protein subunit alpha i1): biochemical pActivity 4.6
- CYP1A2 (cytochrome P450 family 1 subfamily A member 2): biochemical pActivity 5.7
- HIF1A (hypoxia inducible factor 1 subunit alpha): biochemical pActivity 4.5
- LEF: biochemical pActivity 4.9
- HBB (hemoglobin subunit beta): biochemical pActivity 4.6
- CASP1 (caspase 1): biochemical pActivity 5.1
- HSD17B10 (hydroxysteroid 17-beta dehydrogenase 10): biochemical pActivity 5.1
- THPO (thrombopoietin): biochemical pActivity 5.0
- CYP3A4 (cytochrome P450 family 3 subfamily A member 4): biochemical pActivity 5.1
- TP53 (tumor protein p53): biochemical pActivity 5.0

Compound: d-Atabrine dihydrochloride
